GO term: regulation of systemic arterial blood pressure
Species: Sus scrofa
Database: Gene Ontology annotations
Description: The process that modulates the force with which blood travels through the systemic arterial circulatory system. The process is controlled by a balance of processes that increase pressure and decrease pressure.
Identifier: GO:0003073
Parent terms: is a regulation of blood pressure
Child terms with annotated genes: nervous system process involved in regulation of systemic arterial blood pressure (2); regulation of systemic arterial blood pressure mediated by a chemical signal (19); renal system process involved in regulation of systemic arterial blood pressure (1); positive regulation of systemic arterial blood pressure (3); negative regulation of systemic arterial blood pressure (6); regulation of renin secretion into blood stream (3)
Aspect: biological process
Evidence codes: IBA biological aspect of ancestor; IDA direct assay; IEA electronic annotation

Genes annotated directly (7):
- ADM (adrenomedullin): involved in, IBA; IEA
- ADM2 (adrenomedullin 2): involved in, IBA
- ADM5 (adrenomedullin 5 (putative)): involved in, IDA PMID:18434369; IBA
- DDAH1 (dimethylarginine dimethylaminohydrolase 1): involved in, IEA
- GSK3A (glycogen synthase kinase 3 alpha): involved in, IEA
- KLK1 (kallikrein 1): involved in, IBA
- P00752: involved in, IBA

Further genes annotated to more specific terms (27):
EDN2, NPPA, ACE2, EDN1, KCNK3, OR51E2, CORIN, F2RL1, ATP6AP2, REN, AGTR1, AGT, NPPB, ENPEP, ACE, GPR37L1, EDN3, ADRB2, ECE1, AVP, SLC2A5, EDNRB, LOC100515049, ADRB1, ANPEP,
ADRB3, F2R
